microRNA set: GO0030520 intracellular estrogen receptor signaling pathway
Species: Mus musculus
Database: miEAA, miRWalk GO mature

microRNAs (11):
mmu-let-7b-5p, mmu-miR-128-3p, mmu-miR-15a-5p, mmu-miR-214-3p, mmu-miR-23a-3p, mmu-miR-26b-5p, mmu-miR-30e-5p, mmu-miR-340-5p, mmu-miR-503-5p, mmu-miR-7b-5p, mmu-miR-9-5p
